Organism: Homo sapiens
Source: Enrichr library CellMarker Augmented 2021
Set type: marker genes of a cell type
Resource: http://biocc.hrbmu.edu.cn/CellMarker/

Genes (101):
- ADCYAP1R1 (ADCYAP receptor type I)
- ADGRL3 (adhesion G protein-coupled receptor L3)
- ADGRV1 (adhesion G protein-coupled receptor V1)
- AQP4 (aquaporin 4)
- ASTN1 (astrotactin 1)
- ASXL3 (ASXL transcriptional regulator 3)
- BMP7 (bone morphogenetic protein 7)
- C6orf118 (chromosome 6 open reading frame 118)
- CACNG4 (calcium voltage-gated channel auxiliary subunit gamma 4)
- CCDC160 (coiled-coil domain containing 160)
- CCDC181 (coiled-coil domain containing 181)
- CFAP90 (cilia and flagella associated protein 90)
- CHST9 (carbohydrate sulfotransferase 9)
- CIMAP3 (ciliary microtubule associated protein 3)
- CRABP1 (cellular retinoic acid binding protein 1)
- CRISPLD1 (cysteine rich secretory protein LCCL domain containing 1)
- CSRNP3 (cysteine and serine rich nuclear protein 3)
- CTNND2 (catenin delta 2)
- CXADR (CXADR cell adhesion molecule)
- CXXC4 (CXXC finger protein 4)
- DNAI1 (dynein axonemal intermediate chain 1)
- DNALI1 (dynein axonemal light intermediate chain 1)
- EFNB3 (ephrin B3)
- EPHA7 (EPH receptor A7)
- ERBB4 (erb-b2 receptor tyrosine kinase 4)
- FABP7 (fatty acid binding protein 7)
- FBN3 (fibrillin 3)
- FGFR2 (fibroblast growth factor receptor 2)
- FGFR3 (fibroblast growth factor receptor 3)
- FOXJ1 (forkhead box J1)
- FREM2 (FRAS1 related extracellular matrix 2)
- FZD3 (frizzled class receptor 3)
- GAP43 (growth associated protein 43)
- GPM6B (glycoprotein M6B)
- GPRC5B (G protein-coupled receptor class C group 5 member B)
- GRID2 (glutamate ionotropic receptor delta type subunit 2)
- GRIK3 (glutamate ionotropic receptor kainate type subunit 3)
- HCN4 (hyperpolarization activated cyclic nucleotide gated potassium channel 4)
- ID4 (inhibitor of DNA binding 4)
- KIF1A (kinesin family member 1A)
- KLHDC8A (kelch domain containing 8A)
- LINGO1 (leucine rich repeat and Ig domain containing 1)
- LRRC10B (leucine rich repeat containing 10B)
- LRRN1 (leucine rich repeat neuronal 1)
- LY6H (lymphocyte antigen 6 family member H)
- MAP6 (microtubule associated protein 6)
- MAPK10 (mitogen-activated protein kinase 10)
- MAPK4 (mitogen-activated protein kinase 4)
- MARK1 (microtubule affinity regulating kinase 1)
- MEGF10 (multiple EGF like domains 10)
- MSI1 (musashi RNA binding protein 1)
- MYCN (MYCN proto-oncogene, bHLH transcription factor)
- NCAN (neurocan)
- NKAIN4 (sodium/potassium transporting ATPase interacting 4)
- NLGN4X (neuroligin 4 X-linked)
- NRXN1 (neurexin 1)
- OTX2 (orthodenticle homeobox 2)
- PBX1 (PBX homeobox 1)
- PCDH19 (protocadherin 19)
- PCDHAC1 (protocadherin alpha subfamily C, 1)
- PCDHAC2 (protocadherin alpha subfamily C, 2)
- PCYT1B (phosphate cytidylyltransferase 1B, choline)
- PLCH1 (phospholipase C eta 1)
- PLP1 (proteolipid protein 1)
- PPP1R9A (protein phosphatase 1 regulatory subunit 9A)
- PROM1 (prominin 1)
- PTN (pleiotrophin)
- PTPN5 (protein tyrosine phosphatase non-receptor type 5)
- PTPRD (protein tyrosine phosphatase receptor type D)
- PTPRT (protein tyrosine phosphatase receptor type T)
- PTPRZ1 (protein tyrosine phosphatase receptor type Z1)
- RND2 (Rho family GTPase 2)
- RPRM (reprimo, TP53 dependent G2 arrest mediator homolog)
- SALL3 (spalt like transcription factor 3)
- SEMA5B (semaphorin 5B)
- SEMA6A (semaphorin 6A)
- SHISA6 (shisa family member 6)
- SLC16A9 (solute carrier family 16 member 9)
- SLC35F1 (solute carrier family 35 member F1)
- SOX2 (SRY-box transcription factor 2)
- SOX21 (SRY-box transcription factor 21)
- SOX3 (SRY-box transcription factor 3)
- STOX2 (storkhead box 2)
- SYT13 (synaptotagmin 13)
- TAGLN3 (transgelin 3)
- TMEM178A (transmembrane protein 178A)
- TMEM200C (transmembrane protein 200C)
- TOX3 (TOX high mobility group box family member 3)
- TRIL (TLR4 interactor with leucine rich repeats)
- TRIM2 (tripartite motif containing 2)
- TSPAN11 (tetraspanin 11)
- TUBB2B (tubulin beta 2B class IIb)
- UNC5D (unc-5 netrin receptor D)
- VANGL2 (VANGL planar cell polarity protein 2)
- WFDC2 (WAP four-disulfide core domain 2)
- WNK2 (WNK lysine deficient protein kinase 2)
- ZBBX (zinc finger B-box domain containing)
- ZDHHC22 (zDHHC palmitoyltransferase 22)
- ZIC3 (Zic family zinc finger 3)
- ZNF423 (zinc finger protein 423)
- ZNF663P (zinc finger protein 663, pseudogene)

Set: Cancer Stem cell:Skin
